GO term: intracellular amino acid homeostasis
Species: Sus scrofa
Database: Gene Ontology annotations
Description: A homeostatic process involved in the maintenance of a steady state level of amino acids within a cell.
Identifier: GO:0080144
Synonyms: cellular amino acid homeostasis
Parent terms: is a intracellular chemical homeostasis
Child terms with annotated genes: intracellular glutamate homeostasis (2)
Aspect: biological process
Evidence codes: IBA biological aspect of ancestor; IEA electronic annotation

Genes annotated directly (2):
- SLC66A1 (solute carrier family 66 member 1): involved in, IBA; IEA
- TMEM44 (transmembrane protein 44): involved in, IBA

Further genes annotated to more specific terms (2):
GLS, NAGS
